# chondroitin-glucuronate 5-epimerase activity

Organism: Canis lupus familiaris
Source: Gene Ontology annotations
Aspect: molecular function
Evidence codes: IBA biological aspect of ancestor; IEA electronic annotation

Catalysis of the reaction: chondroitin D-glucuronate = dermatan L-iduronate.

Genes annotated directly (2):
- DSE (dermatan sulfate epimerase): enables, IBA; IEA
- DSEL (dermatan sulfate epimerase like): enables, IBA; IEA

Identifier: GO:0047757
Parent terms: is a racemase and epimerase activity, acting on carbohydrates and derivatives
